Relations of Homo sapiens CSF3 in MSigDB transcription factor motif sets, through Pathway Commons

CSF3 has its expression controlled by ATF1; BACH1; BACH2; CEBPA; ELK1; ETS1; FOXA1; FOXL1; GATA1; HMGA1; HNF1A; JUN; MAZ; POU2F1; POU3F2; SMAD3; SOX9; SPI1; SREBF1; STAT5A; TCF3; ZEB1.